Organism: Homo sapiens
Source: DisGeNET, all sources
Class: Mental or Behavioral Dysfunction

Score 0.3 or more (1):
INS

Score 0.1 to 0.3 (13):
MMP9, COMT, CYP2D6, DBN1, GRIN1, GRIN2A, GRIN2B, HTR7, IL4, IRAK1, LAMP2, MAPT, MMP3

Score below 0.1, mostly text-mined (69):
- ITIH4 (inter-alpha-trypsin inhibitor heavy chain 4)
- APOE (apolipoprotein E)
- ERVK-6 (endogenous retrovirus group K member 6, envelope)
- ERVK-32 (endogenous retrovirus group K member 32, envelope)
- GLS (glutaminase)
- MAP3K11 (mitogen-activated protein kinase kinase kinase 11)
- ACHE (acetylcholinesterase (Yt blood group))
- ADRB1 (adrenoceptor beta 1)
- APCS (amyloid P component, serum)
- APP (amyloid beta precursor protein)
- AQP4 (aquaporin 4)
- ARR3 (arrestin 3)
- TSPO (translocator protein)
- CASR (calcium sensing receptor)
- CD14 (CD14 molecule)
- CEBPB (CCAAT enhancer binding protein beta)
- CPE (carboxypeptidase E)
- CXADR (CXADR cell adhesion molecule)
- EPO (erythropoietin)
- FGF2 (fibroblast growth factor 2)
- HLA-C (major histocompatibility complex, class I, C)
- HMGB1 (high mobility group box 1)
- HMOX1 (heme oxygenase 1)
- IFNG (interferon gamma)
- IGF1 (insulin like growth factor 1)
- IGF2R (insulin like growth factor 2 receptor)
- IL17A (interleukin 17A)
- NFE2L2 (NFE2 like bZIP transcription factor 2)
- NRGN (neurogranin)
- PRKAR1A (protein kinase cAMP-dependent type I regulatory subunit alpha)
- PTBP1 (polypyrimidine tract binding protein 1)
- PLAAT4 (phospholipase A and acyltransferase 4)
- CCL2 (C-C motif chemokine ligand 2)
- CCL5 (C-C motif chemokine ligand 5)
- SLC1A2 (solute carrier family 1 member 2)
- SLC6A3 (solute carrier family 6 member 3)
- SPG7 (SPG7 matrix AAA peptidase subunit, paraplegin)
- STAT1 (signal transducer and activator of transcription 1)
- TIMP2 (TIMP metallopeptidase inhibitor 2)
- TP53 (tumor protein p53)
- TYRP1 (tyrosinase related protein 1)
- ZFP36 (ZFP36 zinc finger CCCH-type)
- ZNF142 (zinc finger protein 142)
- MMP23B (matrix metallopeptidase 23B)
- MMP23A (matrix metallopeptidase 23A (pseudogene))
- ADIPOQ (adiponectin, C1Q and collagen domain containing)
- NR1I3 (nuclear receptor subfamily 1 group I member 3)
- CEBPZ (CCAAT enhancer binding protein zeta)
- TRIM13 (tripartite motif containing 13)
- SIRT3 (sirtuin 3)
- SRRM2 (serine/arginine repetitive matrix 2)
- SMUG1 (single-strand-selective monofunctional uracil-DNA glycosylase 1)
- RIGI (RNA sensor RIG-I)
- TPSG1 (tryptase gamma 1)
- AUTS2 (activator of transcription and developmental regulator AUTS2)
- RBMS3 (RNA binding motif single stranded interacting protein 3)
- TMEM97 (transmembrane protein 97)
- TREM2 (triggering receptor expressed on myeloid cells 2)
- SMOX (spermine oxidase)
- PNO1 (partner of NOB1 homolog)
- ACKR3 (atypical chemokine receptor 3)
- ROBO3 (roundabout guidance receptor 3)
- DCLRE1C (DNA cross-link repair 1C)
- MAK16 (MAK16 homolog)
- MTDH (metadherin)
- MMP21 (matrix metallopeptidase 21)
- KCTD7 (potassium channel tetramerization domain containing 7)
- NPS (neuropeptide S)
- CXADRP1 (CXADR pseudogene 1)

Disease: Delirium, Dementia, Amnestic, Cognitive Disorders
UMLS: C0029227
